Gene list: Inverse distance to the nearest major road 24012 raw
Species: Homo sapiens
Database: Enrichr library UK Biobank GWAS v1
Set type: genes mapped to variants associated with a trait
Resource: https://www.ukbiobank.ac.uk/tag/gwas/

Genes (1317):
AACS, ABCA1, ABCA13, ABCA5, ABCC9, ABHD12, ABHD2, ABLIM2, ABTB3, ACAT1, ACO1, ACOX2, ACOXL, ACTBL2, ACTG2, ACTRT1, ACVR2A, ACYP2, ADAM28, ADAM7, ADAMTS10, ADAMTS16, ADAMTS3, ADAMTS5, ADGRA1,
ADGRA3, ADGRB3, ADGRL2, ADGRL3, ADRA2A, AFAP1, AFAP1L2, AFDN, AFF1, AFG2A, AGAP1, AGFG1, AGK, AGO4, AGPAT5, AGR3, AGTR1, AJAP1, AKAIN1, AKAP13, AKIRIN2, AKT2, ALCAM, ALDH1A2, ALPK1,
ALPK2, ALS2CL, AMIGO1, AMOT, AMY1C, ANAPC13, ANK2, ANKRD30A, ANKRD30B, ANKRD31, ANKRD33, ANKRD50, ANKRD55, ANO2, ANTXR2, ANXA10, AOPEP, AP2S1, AP3B1, APBB1IP, APBB2, API5, APOL5, AR, ARCN1,
AREG, ARHGAP1, ARHGAP15, ARHGAP24, ARHGAP44, ARHGAP5, ARHGAP6, ARHGEF28, ARHGEF7, ARID1B, ARK2N, ARL6IP6, ARL8B, ARMCX6, ARPP21, ARRB1, ARRDC3, ARSA, ART3, ARX, ASB7, ASCC3, ATF6, ATP2B2, ATP2C1,
ATRNL1, ATXN1, ATXN7L1, AUH, AUTS2, AVPR1A, B3GALT1, BAALC, BACE2, BAIAP2, BANK1, BARX1, BASP1, BATF3, BCAS3, BCAT2, BCKDHB, BCL11A, BCOR, BCR, BEAN1, BICD2, BICRA, BIRC2, BLNK,
BLTP3B, BMAL2, BMP2, BMP5, BMP7, BNC1, BOD1L1, BRD1, BRDT, BRINP1, BRWD1, BTBD10, BTBD3, BTG2, BUD13, C10orf90, C18orf63, C1D, C1orf21, C3orf80, C4orf33, C6orf118, C6orf58, C6orf89, C8orf48,
CA13, CA8, CACNA2D3, CADM2, CALB2, CALCB, CALCRL, CALN1, CAMTA1, CAP2, CARM1, CASK, CASQ2, CBFB, CBLL2, CBLN4, CCDC146, CCDC158, CCDC171, CCDC185, CCDC54, CCDC66, CCDC74A, CCDC85A, CCDC88A,
CCL24, CCNE2, CCSER1, CD180, CD1C, CD47, CD83, CDA, CDC25A, CDC73, CDCA7L, CDH12, CDH18, CDH2, CDH20, CDH4, CDH6, CDH8, CDH9, CDK13, CDKAL1, CDKL3, CDRT4, CELF2, CELF4,
CENPW, CEP112, CEP350, CEP57L1, CERS6, CFAP299, CHD1, CHD2, CHD5, CHIC1, CHL1, CHODL, CHRM3, CHRNA5, CHST1, CHST11, CIMIP4, CKMT2, CLDN11, CLEC12A, CLEC19A, CLINT1, CLMN, CLSTN2, CNGA1,
CNKSR2, CNPY1, CNTLN, CNTN5, CNTN6, CNTNAP5, COBL, COCH, COL11A1, COL12A1, COL13A1, COL19A1, COL22A1, COL28A1, COL4A1, COPRS, COTL1, COX16, COX7B, CPEB1, CPLX1, CPM, CPT1A, CRB3, CRBN,
CREBBP, CRHR1, CRHR2, CRIM1, CRYBG3, CSGALNACT1, CSHL1, CSMD1, CSMD2, CSMD3, CSNK2A1, CSRP2, CT83, CTNNA2, CTNND2, CTPS1, CTSB, CUL3, CUX2, CYLC2, CYRIA, CYTH3, DACH1, DAOA, DBNL,
DCAF12L1, DCAF12L2, DCAF8L2, DCC, DCHS2, DCLK2, DCX, DDAH1, DDO, DDX10, DENND1B, DENND3, DENND4C, DEPDC1, DEPDC1B, DGCR2, DHX35, DIPK2A, DLC1, DLG2, DLGAP2, DMBT1, DNAAF11, DNAH5, DNAH6,
DNAH9, DNAJC19, DNAJC5, DNAJC5B, DNMT1, DOCK10, DOCK2, DOK6, DPP10, DPP6, DPPA4, DRD2, DSCAML1, DSEL, DSG1, DST, DTD1, DTNA, DUSP4, DYM, DYNC2H1, DYNC2I1, DYNLT4, E2F3, EBF1,
EBF2, ECRG4, EDARADD, EDEM1, EDIL3, EEA1, EEF2KMT, EEIG1, EFCAB3, EFCAB6, EFEMP1, EFHB, EFL1, EFNA5, EGFR, EGLN3, EIF2AK3, ELOVL7, EN1, ENO4, ENOX2, EPB41L2, EPB41L4A, EPHA3, EPHA5,
EPHA7, EPHB1, EPS15, EPS8, EPSTI1, ERBB4, ERG, ERICH1, ESM1, ESRRB, ESRRG, ESYT2, ESYT3, ETV1, ETV6, EXD3, EXOSC9, EYS, F2R, FA2H, FAM114A2, FAM124B, FAM13A, FAM13C, FAM181B,
FAM182B, FAM184A, FAM30A, FAM3D, FAM47A, FAM78B, FANCF, FANCL, FAT1, FAT3, FBN1, FBXL17, FBXO16, FBXO33, FBXO8, FCN3, FCRL6, FEM1A, FER, FGD4, FGF11, FGF12, FGF16, FHIT, FHOD3,
FIGN, FILIP1L, FKBP1C, FKBP5, FLOT2, FLRT3, FLT1, FN1, FNIP2, FOXC1, FOXG1, FOXL1, FOXN3, FOXP2, FOXP4, FRAS1, FRG1, FRMD3, FRMD4A, FRMD6, FRMPD4, FRYL, FSCB, FSHR, FSTL4,
FSTL5, FUT8, FYN, GABRA3, GABRB1, GABRB2, GADL1, GALC, GALNT14, GALNT18, GALNTL6, GAS2L3, GAS7, GATA3, GATA6, GBE1, GCM1, GDF6, GEM, GFOD1, GFRA2, GHR, GJB2, GLDC, GLI3,
GLIS3, GMNC, GNAL, GNAO1, GNPTAB, GORASP1, GPAM, GPC5, GPC6, GPR137C, GPR37, GPR50, GRAMD1B, GRB10, GREB1L, GRID1, GRID2, GRIK2, GRIK3, GRIN2B, GRIN3A, GRIP1, GRM3, GRM7, GRM8,
GXYLT1, GYPE, GZMB, H2AZ1, H3-5, HABP2, HACD4, HACE1, HAND2, HAO1, HDAC4, HDGFL1, HEBP1, HECW1, HECW2, HFM1, HHAT, HILPDA, HIVEP2, HLCS, HMBS, HMCN2, HMGCS2, HMGN3, HNF1B,
HNF4G, HOXC13, HRG, HS3ST4, HS3ST5, HS6ST2, HS6ST3, HSD17B3, HSD3B1, HSPA13, HTR1A, HTR1E, HTR2A, HTR2C, HYAL4, HYCC2, ICAM5, ICOS, IFFO2, IFI27, IFNGR2, IFRD1, IFT57, IFTAP, IGF1,
IGF2BP1, IGF2R, IGFBP7, IGSF11, IL10, IL13RA2, IL1RAPL1, IL1RAPL2, ILDR1, INO80C, IP6K1, IPO11, IPO8, IQCJ-SCHIP1, IQSEC3, IRX2-DT, ITGA8, ITGA9, ITGAE, ITGB1, IZUMO3, JAZF1, JRKL, KCNA3, KCND1,
KCNH8, KCNJ2, KCNJ3, KCNMA1, KCNT2, KCNV1, KCTD10, KCTD16, KDM8, KDR, KHDRBS1, KHDRBS2, KIAA0586, KIAA1210, KIAA1549, KIAA1549L, KIF16B, KIF1B, KIF26B, KIF4B, KIF9, KIRREL3, KIT, KLF5, KLHL1,
KLHL13, KLHL29, KLHL31, KLHL4, L3MBTL4, LALBA, LAMA2, LARGE1, LATS2, LCLAT1, LDAH, LECT2, LHFPL1, LHPP, LHX5, LIMS1, LIN9, LINC00692, LINC00999, LINC01098, LINC01561, LINC01588, LINC02915, LMAN2, LMCD1,
LMO7, LMO7DN, LNPK, LPAR4, LPIN1, LPP, LRFN2, LRFN5, LRIT3, LRMDA, LRP1B, LRRC4C, LRRK1, LRRN2, LRRTM3, LRRTM4, LRTM1, LSAMP, LSM14A, LTBP1, LYPD8, LYPLA1, LYPLAL1, MAB21L1, MACROD2,
MAD1L1, MAD2L1, MADD, MAFB, MAGEB17, MAGEC2, MAGED4B, MAGEE1, MAGI1, MAGI2, MAL2, MAML2, MAN1A1, MAOA, MAP1LC3B2, MAP2, MAP3K1, MAP3K5, MAP3K7, MAPKAP1, MAST2, MAST4, MAT2B, MATR3, MAX,
MBL2, MCC, MCF2L, MCPH1, MDGA2, MECOM, MED13L, MED14, MEF2C, MEGF11, MEIS1, METTL6, MEX3C, MFAP3, MID2, MIPEP, MIPOL1, MITF, MKLN1, MKX, MLLT1, MMADHC, MMP16, MMS22L, MMUT,
MN1, MORC2, MORN1, MPHOSPH10, MRE11, MRPL13, MRPL19, MRPL39, MRPS22, MRPS6, MS4A10, MSGN1, MSI2, MSR1, MSRA, MSX1, MSX2, MT1HL1, MTF2, MTMR12, MTMR3, MTPN, MTRNR2L11, MTRNR2L9, MTRR,
MTX2, MUC15, MVB12B, MYH9, MYO1B, MYO1G, MYO3A, MYO5B, MYOF, MYRFL, NAA30, NAALADL2, NALCN, NALF1, NAMPTP1, NANOS1, NAP1L3, NBAS, NBEAL1, NCALD, NCAM2, NCF2, NDC1, NDE1, NDNF,
NDP, NEDD9, NEGR1, NEK1, NEK10, NEK6, NEUROD6, NEXMIF, NFIA, NFIB, NFU1, NGB, NIFK, NKAIN2, NKX6-1, NMBR, NMNAT2, NOD2, NOL6, NOL8, NPBWR1, NPHP3, NR4A2, NR4A3, NR5A2,
NRG2, NRG3, NRK, NRSN1, NRXN1, NRXN3, NSD2, NSMCE4A, NSUN3, NT5C1B, NTAN1, NTAQ1, NTM, NTRK3, NUF2, NUFIP1, NUGGC, NWD2, NXPH1, NYX, OFCC1, OLFM1, OLFM4, OLIG3, OPCML,
OPRM1, OPTC, OR13A1, OR13H1, OR2G3, OR4A5, OR4D9, OR4E2, OR5AK2, OR5D16, OR7C1, OSBPL3, OSBPL5, OSTF1, OTOL1, OTUD1, P3H2, P4HB, PABPC5, PACRG, PACSIN1, PADI1, PAG1, PAGE4, PALLD,
PALM2AKAP2, PAPOLG, PAPPA2, PAQR9, PARD3, PARD3B, PARN, PARP11, PARP16, PBDC1, PCBP3, PCCA, PCDH10, PCDH11X, PCDH18, PCDH19, PCDH20, PCDH7, PCDHGC5, PCED1B, PCGF5, PDCD6IP, PDE2A, PDE4B, PDE4D,
PDGFD, PDHA2, PDIA5, PDLIM5, PDP1, PDZD8, PDZRN4, PEBP4, PEPD, PEX2, PFDN5, PFKP, PGAP6, PGRMC2, PHACTR1, PHACTR3, PHF21A, PHLPP1, PI3, PICALM, PID1, PIGR, PIK3C2G, PIK3C3, PIK3R1,
PIP4K2A, PITRM1, PIWIL1, PIWIL3, PKIA, PLA2G10, PLAGL1, PLCB1, PLCG2, PLCL2, PLD1, PLD5, PLEKHA5, PLEKHG1, PLK2, PLSCR4, PLXDC2, PLXNA4, PNPT1, POFUT3, POLR1F, POU3F4, POU5F1B, PPARGC1A, PPCDC,
PPIL1, PPM1K, PPP1R12B, PPP1R14C, PPP2R1B, PRDM5, PRDM6, PRELID2, PREP, PREX1, PRICKLE1, PRIM2, PRKAG2, PRKAR2A, PRKCB, PRKCQ, PRKD1, PRM2, PRMT3, PRMT6, PROK2, PRPF6, PRPSAP1, PRRC2C, PRSS1,
PRTFDC1, PSAT1, PSD3, PSEN1, PSMD1, PSMD7, PTBP2, PTCH1, PTCHD1, PTGER3, PTH2R, PTK2B, PTPN14, PTPRA, PTPRD, PTPRF, PTPRM, PTPRN2, PTPRQ, PTPRR, PTPRS, PTPRT, PUDP, PUM3, PVR,
PXDN, QKI, QRFPR, QSER1, QTGAL, R3HCC1L, RAB1A, RAB20, RAB28, RAB3C, RAB6B, RAD18, RAD51B, RADIL, RALGAPA1, RALYL, RANBP17, RANBP3L, RAPGEF1, RAPGEF2, RAPGEF5, RARB, RASA2, RASGEF1B, RBFOX1,
RBMS3, RBPJ, RECK, REDIC1, REG3G, RELN, RERE, RFK, RGL1, RGMB, RGPD4, RIMS2, RIN2, RIPK2, RNASE1, RND3, RNF111, RNF144A, RNF144B, RNF150, RNF175, RNF186, RNF187, RNF19A, RNF213,
RNF32-DT, RNF38, RNGTT, ROBO2, ROPN1, ROR2, RORB, RP1, RPH3AL, RPRD1B, RPS6KC1, RRAGD, RRAS2, RSF1, RSRC1, RSU1, RTL3, RTL4, RTN4IP1, RUFY4, RUNX2, RXFP2, S100PBP, S1PR3, SACS,
SAMD11, SAMD12, SAMSN1, SATB2, SAXO6, SBF1, SCAF11, SCG3, SCIN, SCN3A, SDC2, SDHD, SDR39U1, SEC24D, SEL1L, SEL1L2, SEMA4G, SEMA5A, SEMA6A, SENP6, SEPHS2, SEPTIN9, SERPINB12, SERPINB8, SFRP1,
SGCB, SGCD, SGCZ, SH3PXD2A, SH3RF3, SH3TC2, SHQ1, SI, SIDT1, SIK1, SIPA1L1, SIPA1L2, SIRPA, SKAP2, SLC10A7, SLC14A2, SLC16A7, SLC20A2, SLC24A2, SLC24A3, SLC25A31, SLC25A37, SLC25A53, SLC28A3, SLC30A5,
SLC30A8, SLC35F1, SLC35G1, SLC39A11, SLC39A14, SLC40A1, SLC4A3, SLC5A12, SLC5A8, SLC8A1, SLCO3A1, SLF1, SLIT2, SLIT3, SLITRK1, SLITRK2, SMAD2, SMAD6, SMARCA2, SMC2, SMCHD1, SNAI2, SNPH, SNRK, SNRNP40,
SNRPN, SNTG1, SNX12, SNX29, SNX9, SORCS1, SOX11, SOX14, SOX5, SOX9, SP3, SPAG16, SPANXN4, SPATA19, SPATA21, SPATA31D1, SPATA8, SPHKAP, SPTAN1, SRBD1, SSTR4, ST3GAL1, ST6GAL2, ST8SIA6, STAG1,
STAG2, STAR, STARD13, STAU2, STIM2, STMN4, STX6, STX7, STXBP6, SUCLG1, SUCLG2, SUGCT, SULF1, SULF2, SUMF1, SUPT3H, SYF2, SYNE1, SYT1, TAC1, TAF1, TAFA1, TAFA5, TAMM41, TBC1D30,
TBC1D32, TBCA, TBL1X, TBL1XR1, TBX15, TBX18, TBX5, TCEANC2, TCF4, TCF7L1, TDRD15, TDRD3, TENM2, TENM3, TENM4, TENT5A, TEX13A, TEX29, TFAP2A, TFDP1, TFRC, THADA, THOC2, THSD7B, THY1,
TIAM2, TIMD4, TINAG, TKT, TLE3, TLK2, TMCC2, TMCO5A, TMEFF2, TMEM101, TMEM114, TMEM132B, TMEM132C, TMEM132D, TMEM17, TMEM18, TMEM190, TMEM245, TMEM266, TMEM78, TMSB10, TMTC1, TMTC2, TMX3, TNFAIP8,
TNFSF13B, TNR, TNRC6C, TOM1L1, TOMM20, TPTE2, TRAPPC8, TRIB1, TRIB2, TRIM29, TRIM33, TRIM42, TRIO, TRIP12, TRIQK, TRMT6, TRMT9B, TRPC4, TRPC6, TRPM3, TRPV4, TSHZ3, TSKU, TSLIG3A, TSPAN13,
TSPAN7, TSPAN9, TSPYL5, TTC14, TTC17, TTC23, TTC32, TTC6, TTYH1, TUBG2, TUSC1, TUT7, TXNDC5, TXNRD2, TYRP1, UACA, UBA5, UBAC1, UBAP1, UBE2NL, UBE2Q2P16, UBR3, UBTD1, UGT2B28, UGT8,
ULK4, UNC5B, UNC5D, UNC80, UPP2, UQCRFS1, URGCP, URI1, USH1G, USH2A, USO1, USP24, USP25, USP31, USP6NL, UTP14A, UTP25, UVRAG, UXS1, VAPA, VAT1L, VCAM1, VEGFC, VEPH1, VOPP1,
VPS13B, VSTM2A, VTI1A, VWA8, WAPL, WASF3, WDCP, WDFY3, WDPCP, WDR17, WDR3, WDR7, WLS, WNT2B, WNT7B, WRN, WSB1, WTIP, WWOX, XIRP2, XKR4, XPNPEP1, XPO1, XRCC5, XXYLT1,
YTHDC2, ZBTB20, ZBTB35, ZCCHC7, ZCWPW2, ZDHHC15, ZEB2, ZFAND3, ZFAND4, ZFAT, ZFHX4, ZFX, ZHX2, ZIC1, ZIC3, ZIM2, ZMYND8, ZNF22, ZNF23, ZNF254, ZNF318, ZNF326, ZNF41, ZNF423, ZNF43,
ZNF431, ZNF438, ZNF462, ZNF503, ZNF544, ZNF609, ZNF621, ZNF644, ZNF681, ZNF709, ZNF721, ZNF728, ZNF729, ZNF737, ZNF777, ZNF804B, ZSWIM6
